Organism: Homo sapiens
Source: Harmonizome dataset GeneRIF Biological Term Annotations
Set type: biological term
Association: gene-biological term associations from literature-supported statements describing functions of genes
Measurement: association by literature curation

Genes (7):
DEFB4A DEFA5 IL4 IL1RN HMGA2 DEFB1 MBL2

Gene list: vulvovaginal
